# SMR000538886 (HMDB06768)

Organism: Homo sapiens
Source: Enrichr library HMDB Metabolites
Set type: enzymes and proteins linked to a metabolite
Resource: http://www.hmdb.ca/downloads

Genes (23):
- CYP2A6 (cytochrome P450 family 2 subfamily A member 6)
- CYP2E1 (cytochrome P450 family 2 subfamily E member 1)
- CYP3A5 (cytochrome P450 family 3 subfamily A member 5)
- CYP4B1 (cytochrome P450 family 4 subfamily B member 1)
- CYP19A1 (cytochrome P450 family 19 subfamily A member 1)
- CYP1B1 (cytochrome P450 family 1 subfamily B member 1)
- CYP2C8 (cytochrome P450 family 2 subfamily C member 8)
- CYP2C19 (cytochrome P450 family 2 subfamily C member 19)
- CYP2A7 (cytochrome P450 family 2 subfamily A member 7)
- CYP2F1 (cytochrome P450 family 2 subfamily F member 1)
- CYP2B6 (cytochrome P450 family 2 subfamily B member 6)
- CYP2A13 (cytochrome P450 family 2 subfamily A member 13)
- CYP2S1 (cytochrome P450 family 2 subfamily S member 1)
- CYP4Z1 (cytochrome P450 family 4 subfamily Z member 1)
- CYP2D6 (cytochrome P450 family 2 subfamily D member 6 (gene/pseudogene))
- CYP3A43 (cytochrome P450 family 3 subfamily A member 43)
- CYP3A7 (cytochrome P450 family 3 subfamily A member 7)
- CYP1A2 (cytochrome P450 family 1 subfamily A member 2)
- CYP2C9 (cytochrome P450 family 2 subfamily C member 9)
- CYP2J2 (cytochrome P450 family 2 subfamily J member 2)
- CYP3A4 (cytochrome P450 family 3 subfamily A member 4)
- CYP4X1 (cytochrome P450 family 4 subfamily X member 1)
- CYP1A1 (cytochrome P450 family 1 subfamily A member 1)
